Organism: Homo sapiens
Source: Enrichr library Rummagene transcription factors
Set type: gene sets mined from supplementary tables of open-access papers
Resource: https://rummagene.com/

Genes (29):
- ABCA8 (ATP binding cassette subfamily A member 8)
- BICD1 (BICD cargo adaptor 1)
- CDC25A (cell division cycle 25A)
- CDC42EP1 (CDC42 effector protein 1)
- CDH13 (cadherin 13)
- CHGA (chromogranin A)
- CNKSR1 (connector enhancer of kinase suppressor of Ras 1)
- COL9A3 (collagen type IX alpha 3 chain)
- CSPG4 (chondroitin sulfate proteoglycan 4)
- DSC2 (desmocollin 2)
- IFIT3 (interferon induced protein with tetratricopeptide repeats 3)
- KIAA0753 (KIAA0753)
- KLK6 (kallikrein related peptidase 6)
- KRT15 (keratin 15)
- MYH7 (myosin heavy chain 7)
- NAP1L3 (nucleosome assembly protein 1 like 3)
- NFE2L3 (NFE2 like bZIP transcription factor 3)
- PANX1 (pannexin 1)
- PDE4A (phosphodiesterase 4A)
- PICK1 (protein interacting with PRKCA 1)
- PTGS2 (prostaglandin-endoperoxide synthase 2)
- RIMS3 (regulating synaptic membrane exocytosis 3)
- SCN3B (sodium voltage-gated channel beta subunit 3)
- SLC29A2 (solute carrier family 29 member 2)
- STOML1 (stomatin like 1)
- STX8 (syntaxin 8)
- TAGLN3 (transgelin 3)
- TGFBR3 (transforming growth factor beta receptor 3)
- WDHD1 (WD repeat and HMG-box DNA binding protein 1)

Gene list: PMC3470785-NIHMS377161-supplement-14.pdf-64-HHEX HHEX
Study: PMC3470785
